Organism: Homo sapiens
Source: CellMarker 2.0
Tissue: Oral cavity
Condition: normal

Marker genes (1):
- E-cadherin: experiment (PMID 33527447)

Cell type: Epithelial cell, Oral cavity
Cell Ontology: CL:0000066
Papers: Gene expression profiles of oral soft tissue-derived fibroblast from healing wounds: correlation with clinical outcome, autophagy activation and fibrotic markers expression. Journal of clinical periodontology 2021 (PMID 33527447)
